kif21a
Homo sapiens, Harmonizome dataset GeneRIF Biological Term Annotations

kinesin family member 21A. This gene encodes a member of the KIF4 subfamily of kinesin-like motor proteins. The encoded protein is characterized by an N-terminal motor domain a coiled-coil stalk domain and a C-terminal WD-40 repeat domain. This protein may be involved in microtubule dependent transport. Mutations in this gene are the cause of congenital fibrosis of extraocular muscles-1. Alternate splicing results in multiple transcript variants.[provided by RefSeq, Mar 2010] (NCBI Entrez Gene Database, 55605)

Set type: biological term
Association: gene-biological term associations from literature-supported statements describing functions of genes
Measurement: association by literature curation

Genes (7):
PCNT PHOX2A KANK1 RRP1B ADRB2 KIF21A ARFGEF1
